Organism: Homo sapiens
Source: Harmonizome dataset Rummagene Transcription Factor Associations 2026
Set type: transcription factor
Association: gene-transcription factor associations from automated text-mining of biomedical literature
Measurement: association by text-mining

Genes (40):
ARHGAP31 BMPR1B ABCC9 CCDC80 IGFBP5 NOTCH2 SLC25A48 MRC2 ZEB2 SLC22A3 GLI3 CD44 PTPRZ1 ALPK1 RGL3 MEGF10 SLC4A4 FGFR3 HEPN1 GFAP CEBPD PDGFRB RASL12 LAMA1 SCARA3
MEIS2 CYBRD1 RREB1 NHSL1 RFTN2 WWTR1 ALDH1L1 TTYH2 F3 SOX2 GLIS3 IGFBP7 PRKD1 RGMA ARHGAP42

Set: PMC11588066-pnas.2410331121.sapp.pdf-124-TCF7L2_TCF7L2
Study: PMC11588066
